Organism: Schizosaccharomyces pombe
Source: PomBase single-locus phenotype annotations

Genes whose perturbation gives this phenotype (2):
- mcm2 (MCM DNA helicase complex subunit Mcm2): mcm2delta (deletion, microscopy) PMID:7876346
- plo1 (Polo kinase Plo1): plo1delta (deletion, microscopy) PMID:7744248

Phenotype: inviable after spore germination, without cell division, mononucleate cell with elongated germ tube
A phenotype in which a spore germinates to produce an elongated germ tube, and in which the nucleus does not divide. The cell does not divide, and eventually dies.
Identifier: FYPO:0003313
Synonyms: inviable after spore germination, without cell division, elongated mononucleate cell; inviable germinated spore, without cell division, mononucleate cell with elongated germ tube; inviable mononucleate germinated spore with elongated germ tube; lethal after spore germination, without cell division, mononucleate cell with elongated germ tube; mononucleate after spore germination with elongated germ tube
Parent terms: is a inviable after spore germination, without cell division, with elongated germ tube; is a inviable elongated mononucleate vegetative cell
